dihydrofolate metabolic process
Xenopus tropicalis, Gene Ontology annotations

The chemical reactions and pathways involving dihydrofolate, the dihydroxylated derivative of folate.

Identifier: GO:0046452
Synonyms: dihydrofolate metabolism
Parent terms: is a folic acid-containing compound metabolic process; is a dicarboxylic acid metabolic process
Aspect: biological process
Evidence codes: IBA biological aspect of ancestor

Genes annotated directly (1):
- dhfr (dihydrofolate reductase): involved in, IBA
